Disease: Combined immunodeficiency due to TBX1 mutation
Species: Homo sapiens
Database: Orphanet rare diseases and associated genes
Description: A rare combined immunodeficiency characterized by velo-cardio-facial gestalt (short and narrow palpebral fissures, tubulous nose, small mouth, micrognathia, low-set ears, flattened malar eminences, broad cheeks), congenital heart defect, abnormal thymus and parathyroid, and velopharyngeal insufficiency. Short stature and psychiatric disorders may also present. Developmental and speech delay were reported in few patients. Even though patients carrying TBX1 mutations may manifest clinical features that are overlapping with 22q11.2 deletion syndrome, the presence and frequency of these symptoms significantly differs; not all patients with TBX1 mutations have congenital heart defect, hypocalcemia, psychiatric disorders or developmental delay contrary to 22q11.2 deletion syndrome patients where these features are commonly present.
Identifier: ORPHA:685017
Parent terms: is a Multiple congenital anomalies/dysmorphic syndrome-intellectual disability; is a Genetic multiple congenital anomalies/dysmorphic syndrome-intellectual disability; is a Syndome with combined immunodeficiency due to thymic defect

Associated genes (1):
- TBX1 (T-box transcription factor 1): disease-causing germline mutation(s), PMID:17273972
